cupric oxide
Homo sapiens, Harmonizome dataset CTD Gene-Chemical Interactions

Link: http://ctdbase.org/detail.go?type=chem&acc=C030973
Set type: chemical
Association: gene-chemical associations by manual literature curation
Measurement: association by literature curation

Genes (12):
GADD45G, TNF, GADD45B, NR4A1, CAT, IL1A, NR4A3, IL6, GSR, CASP3, SERPINE1, CXCL8
